Organism: Mus musculus
Source: MSigDB 2026.2.Mm, Mammalian Phenotype Ontology

Members (29):
Ak7, Ap1b1, Ccdc39, Cfap54, Ciroz, Clxn, Daw1, Dnaaf11, Dnaaf2, Dnaaf3, Dnaaf4, Dnaaf5, Dnah11, Dnah5, Dnai1, Dnai2, Drc1, Gas8, Hydin, Nme7, Odad2, Odad3, Pcsk5, Pierce1, Ropn1l,
Spag17, Spef2, Tekt2, Ttll1

Gene set: MP_ABNORMAL_RESPIRATORY_MOTILE_CILIUM_PHYSIOLOGY
any functional anomaly of the multiple epithelial tiny, motile hair-like projections, which have a variable arrangement of axonemal microtubules, contains molecular motors, and beat with a characteristic whip-like pattern that promote transport of fluids and other cells across the epithelium of the respiratory tract; may include alterations in ciliary beating pattern or frequency
Exact source: MP:0011055
